Organism: Homo sapiens
Source: miEAA, miRTarBase mature

microRNAs (28):
- hsa-miR-103a-3p
- hsa-miR-124-3p
- hsa-miR-135a-5p
- hsa-miR-135b-5p
- hsa-miR-155-5p
- hsa-miR-195-5p
- hsa-miR-203a-3p
- hsa-miR-204-5p
- hsa-miR-205-5p
- hsa-miR-218-5p
- hsa-miR-221-5p
- hsa-miR-222-3p
- hsa-miR-23b-3p
- hsa-miR-30a-3p
- hsa-miR-30a-5p
- hsa-miR-30b-5p
- hsa-miR-30c-5p
- hsa-miR-30d-5p
- hsa-miR-320a-3p
- hsa-miR-335-5p
- hsa-miR-338-3p
- hsa-miR-34c-5p
- hsa-miR-376c-3p
- hsa-miR-433-3p
- hsa-miR-484
- hsa-miR-497-5p
- hsa-miR-505-5p
- hsa-miR-628-3p

microRNA set: RUNX2
